Compound: AZD-8330
Species: Homo sapiens
Database: Probes & Drugs

Targets (4):
- EIF2AK1 (eukaryotic translation initiation factor 2 alpha kinase 1): biochemical pActivity 5.74
- MAP2K1 (mitogen-activated protein kinase kinase 1): inhibitor; biochemical pActivity 7.62; drug target
- MAP2K2 (mitogen-activated protein kinase kinase 2): biochemical pActivity 7.82
- MAP2K5 (mitogen-activated protein kinase kinase 5): biochemical pActivity 5.58
